Organism: Homo sapiens
Source: Enrichr library COMPARTMENTS Curated 2025
Set type: proteins located in a subcellular compartment
Resource: https://compartments.jensenlab.org/Search

Genes (10):
- CASC3 (CASC3 exon junction complex subunit)
- CCDC9 (coiled-coil domain containing 9)
- EIF4A3 (eukaryotic translation initiation factor 4A3)
- MAGOHB (mago homolog B, exon junction complex subunit)
- PYM1 (PYM1 exon junction complex associated factor)
- RBM8A (RNA binding motif protein 8A)
- UPF1 (UPF1 RNA helicase and ATPase)
- UPF2 (UPF2 regulator of nonsense mediated mRNA decay)
- UPF3A (UPF3A regulator of nonsense mediated mRNA decay)
- UPF3B (UPF3B regulator of nonsense mediated mRNA decay)

Gene list: EXON-EXON JUNCTION COMPLEX
